maintenance of rDNA
Mus musculus, Gene Ontology annotations

Any process involved in sustaining the fidelity and copy number of rDNA repeats.

Identifier: GO:0043007
Synonyms: rDNA maintenance; ribosomal DNA maintenance
Parent terms: is a maintenance of DNA repeat elements
Aspect: biological process
Evidence codes: IMP mutant phenotype

Genes annotated directly (1):
- Zmpste24 (zinc metallopeptidase, STE24): acts upstream of or within, IMP PMID:20961378
